# HNRNPLL (heterogeneous nuclear ribonucleoprotein L like) (part 3 of 3)

Organism: Homo sapiens
Source: TFLink, small- and large-scale evidence

Targets, continued:
RASSF1 RASSF4 RASSF5 RASSF6 RASSF7 RASSF8 RAVER1 RAVER2 RB1CC1 RBAK RBAK-RBAKDN RBBP4 RBBP5 RBBP6 RBBP7 RBBP8 RBBP9 RBCK1 RBFA RBFOX2 RBIS RBKS RBL1 RBL2 RBM10
RBM11 RBM12 RBM12B RBM14 RBM15 RBM15B RBM17 RBM18 RBM19 RBM20 RBM22 RBM25 RBM26 RBM27 RBM28 RBM3 RBM34 RBM38 RBM39 RBM4 RBM43 RBM45 RBM47 RBM48 RBM4B
RBM5 RBM6 RBM7 RBM8A RBMS1 RBMX RBMX2 RBPJ RBPJL RBPMS RBPMS2 RBSN RBX1 RC3H2 RCAN1 RCAN2 RCAN3 RCBTB1 RCBTB2 RCC1 RCC1L RCC2 RCCD1 RCHY1 RCL1
RCN1 RCN2 RCN3 RCOR1 RCOR2 RCOR3 RDH10 RDH14 RDM1 RECK RECQL5 REDIC1 REEP1 REEP2 REEP4 REEP5 REEP6 REL RELA RELCH RELL2 RELN RELT REN REPIN1
REPS1 RER1 RERE RERG RESF1 REST RETREG1 RETREG2 RETREG3 RETSAT REV3L REX1BD REXO2 REXO4 REXO5 RFC2 RFC3 RFC4 RFC5 RFESD RFFL RFK RFLNA RFNG RFPL2
RFPL4B RFT1 RFWD3 RFX1 RFX2 RFX3 RFX5 RFX6 RFX7 RFXANK RGCC RGL1 RGL3 RGP1 RGS12 RGS14 RGS17 RGS2 RGS20 RGS3 RGS9 RGS9BP RHBDD1 RHBDD2 RHBDD3
RHBDF1 RHBDF2 RHBG RHCE RHEB RHEBL1 RHNO1 RHOB RHOBTB2 RHOBTB3 RHOC RHOD RHOF RHOG RHOH RHOQ RHOT1 RHOT2 RHOU RHOV RHPN1 RHPN2 RIBC1 RIC8A RIC8B
RICTOR RIDA RIF1 RIGI RIIAD1 RILP RILPL2 RIMKLA RIMKLB RIMS3 RING1 RINT1 RIOK1 RIOK2 RIOK3 RIOX1 RIOX2 RIPK1 RIPK2 RIPK4 RIPOR1 RIT1 RITA1 RLIG1 RLIM
RMC1 RMDN1 RMDN2 RMI1 RMND1 RMND5A RMND5B RMP64 RNASE11 RNASE4 RNASEH1 RNASEH2A RNASEH2B RNASEH2C RNASEK RNASEK-C17orf49 RNASET2 RND1 RND3 RNF10 RNF103 RNF11 RNF111 RNF113A RNF114
RNF115 RNF121 RNF123 RNF126 RNF128 RNF130 RNF138 RNF139 RNF14 RNF141 RNF144B RNF145 RNF149 RNF150 RNF152 RNF157 RNF166 RNF167 RNF168 RNF169 RNF170 RNF180 RNF181 RNF182 RNF185
RNF187 RNF19A RNF19B RNF2 RNF20 RNF207 RNF212 RNF213 RNF214 RNF215 RNF216 RNF217 RNF24 RNF25 RNF26 RNF32 RNF34 RNF38 RNF39 RNF40 RNF41 RNF44 RNF5 RNF6 RNF7
RNF8 RNFT1 RNFT2 RNGTT RNH1 RNMT RNPEP RNPS1 RO60 ROBO1 ROBO2 ROBO3 ROCK1 ROCK2 ROGDI ROM1 ROMO1 ROPN1L ROR1 ROR2 RORA RORC RP2 RP9 RPA1
RPA2 RPA3 RPAIN RPAP1 RPAP2 RPAP3 RPF2 RPGR RPGRIP1 RPGRIP1L RPH3A RPH3AL RPIA RPL10 RPL12 RPL13 RPL13A RPL15 RPL17 RPL17-C18orf32 RPL18 RPL18A RPL19 RPL21 RPL22
RPL22L1 RPL23 RPL23A RPL26L1 RPL27 RPL27A RPL28 RPL29 RPL3 RPL30 RPL31 RPL32 RPL34 RPL35 RPL36 RPL36A RPL36A-HNRNPH2 RPL36AL RPL37 RPL39 RPL39L RPL4 RPL41 RPL5 RPL6
RPL7 RPL7A RPL7L1 RPL8 RPLP0 RPLP1 RPLP2 RPN1 RPN2 RPP14 RPP21 RPP25L RPP30 RPP38 RPRD1A RPRD1B RPRD2 RPRM RPS10 RPS10-NUDT3 RPS11 RPS12 RPS13 RPS15 RPS15A
RPS16 RPS17 RPS18 RPS19 RPS19BP1 RPS20 RPS23 RPS24 RPS25 RPS26 RPS27 RPS27A RPS27L RPS29 RPS3 RPS3A RPS4X RPS5 RPS6KA2 RPS6KA3 RPS6KA5 RPS6KB1 RPS6KB2 RPS7 RPS8
RPS9 RPSA RPUSD4 RRAD RRAGA RRAGB RRAGC RRAS RRAS2 RRBP1 RRM2 RRM2B RRN3 RRP1 RRP12 RRP15 RRP1B RRP36 RRP8 RRS1 RSAD1 RSAD2 RSBN1 RSBN1L RSF1
RSL1D1 RSL24D1 RSPH1 RSPH3 RSPO1 RSPO2 RSPRY1 RSRC1 RSRC2 RSRP1 RSU1 RTBDN RTCB RTEL1 RTEL1-TNFRSF6B RTF1 RTF2 RTKN RTKN2 RTL10 RTL5 RTL8A RTN1 RTN2 RTN3
RTN4 RTN4IP1 RTN4R RTN4RL2 RTRAF RTTN RUBCN RUBCNL RUFY2 RUMY1 RUMY2 RUMY4 RUNDC1 RUNDC3A RUNDC3B RUNX1 RUNX1T1 RUNX2 RUSC1 RUSC2 RUSF1 RUVBL1 RUVBL2 RWDD1 RWDD2A
RWDD2B RWDD3 RWDD4 RXFP3 RXRA RXRB RXRG RXYLT1 RYBP RYK RYR1 RYR2 S100A1 S100A10 S100A11 S100A13 S100A16 S100A2 S100A6 S100PBP S1PR1 S1PR4 S1PR5 SAAL1 SAC3D1
SACK1D SACK1G SACK1H SACM1L SACS SAE1 SAFB2 SALL1 SALL2 SALL4 SAMD11 SAMD12 SAMD13 SAMD14 SAMD15 SAMD3 SAMD4A SAMD4B SAMD5 SAMD8 SAMHD1 SAMM50 SAMTOR SANBR SAP130
SAP18 SAP30 SAP30BP SAP30L SAPCD2 SAR1A SARAF SARDH SARM1 SARNP SARS1 SARS2 SART1 SART3 SASH1 SASS6 SAT1 SAT2 SATB2 SAV1 SAXO1 SAXO2 SAXO4 SAXO5 SAXO6
SBDS SBF1 SBNO1 SBNO2 SC5D SCAF1 SCAF11 SCAF4 SCAI SCAMP1 SCAMP2 SCAMP3 SCAMP4 SCAMP5 SCAND3 SCAP SCARA3 SCARA5 SCARB2 SCARF2 SCCPDH SCFD1 SCG3 SCG5 SCGN
SCLT1 SCLY SCML1 SCN1B SCN3B SCN4B SCN5A SCN8A SCN9A SCO1 SCO2 SCOC SCPEP1 SCRIB SCRN3 SCUBE1 SCYL1 SCYL2 SCYL3 SDAD1 SDC1 SDC2 SDC3 SDCBP SDCCAG8
SDE2 SDF2 SDF2L1 SDF4 SDHA SDHAF1 SDHAF2 SDHAF3 SDHAF4 SDHB SDHC SDHD SDR39U1 SEC11A SEC13 SEC14L1 SEC14L2 SEC14L5 SEC16A SEC22A SEC22B SEC22C SEC23A SEC23B SEC23IP
SEC24B SEC24C SEC31A SEC31B SEC61A1 SEC61A2 SEC61B SEC61G SEC62 SEC63 SECISBP2 SECISBP2L SEH1L SEL1L SEL1L2 SELENOF SELENOH SELENOI SELENOM SELENON SELENOS SELENOW SEM1 SEMA3B SEMA3C
SEMA3F SEMA4B SEMA4C SEMA4F SEMA4G SEMA5A SEMA6A SEMA6B SEMA6C SEMA7A SENP1 SENP2 SENP6 SENP7 SENP8 SEPHS1 SEPSECS SEPTIN1 SEPTIN10 SEPTIN11 SEPTIN2 SEPTIN3 SEPTIN4 SEPTIN5 SEPTIN6
SEPTIN7 SEPTIN8 SEPTIN9 SERAC1 SERF2 SERGEF SERINC1 SERINC2 SERINC3 SERINC4 SERINC5 SERP1 SERPINA1 SERPINA5 SERPINB1 SERPINB6 SERPINB8 SERPINB9 SERPINE1 SERPINE2 SERPINF1 SERPING1 SERPINH1 SERPINI1 SERTAD1
SERTAD2 SERTAD3 SESN1 SESN2 SESN3 SESTD1 SET SETBP1 SETD1A SETD1B SETD2 SETD3 SETD4 SETD5 SETD6 SETD7 SETD9 SETDB1 SETDB2 SETMAR SETX SEZ6 SF1 SF3A2 SF3A3
SF3B1 SF3B2 SF3B4 SF3B5 SF3B6 SFI1 SFMBT1 SFR1 SFT2D1 SFT2D3 SFTA2 SFXN1 SFXN2 SFXN3 SFXN4 SFXN5 SGCB SGF29 SGK1 SGK3 SGMS1 SGMS2 SGO1 SGO2 SGPL1
SGPP1 SGSM1 SGSM2 SGSM3 SGTA SGTB SH2B1 SH2D3C SH2D4A SH2D5 SH2D6 SH2D7 SH3BGR SH3BGRL2 SH3BGRL3 SH3BP1 SH3BP5 SH3BP5L SH3GL1 SH3GLB2 SH3PXD2A SH3PXD2B SH3RF1 SH3RF2 SH3TC1
SH3YL1 SHANK2 SHARPIN SHB SHBG SHC2 SHC4 SHCBP1 SHF SHH SHISA4 SHISA5 SHISA7 SHISAL2B SHLD2 SHLD3 SHMT1 SHMT2 SHOC2 SHOX2 SHPK SHPRH SHQ1 SHROOM1 SHROOM2
SHROOM3 SHROOM4 SIAH1 SIAH2 SIDT2 SIGIRR SIGLECL1 SIGMAR1 SIK2 SIKE1 SIL1 SIN3B SINHCAF SIPA1 SIPA1L1 SIPA1L3 SIRAL1 SIRAL2 SIRPA SIRT1 SIRT2 SIRT3 SIRT5 SIRT6 SIRT7
SIVA1 SIX4 SIX5 SKA1 SKA2 SKA3 SKAP2 SKIC2 SKIC3 SKIC8 SKIDA1 SKIL SKP2 SLAIN2 SLBP SLC10A3 SLC10A7 SLC11A2 SLC12A2 SLC12A4 SLC12A5 SLC12A6 SLC12A7 SLC12A9 SLC13A3
SLC15A4 SLC16A1 SLC16A10 SLC16A12 SLC16A13 SLC16A3 SLC16A5 SLC16A6 SLC16A8 SLC16A9 SLC17A5 SLC17A7 SLC17A9 SLC18B1 SLC19A2 SLC19A3 SLC1A3 SLC1A4 SLC1A5 SLC20A1 SLC20A2 SLC22A15 SLC22A17 SLC22A23 SLC22A3
SLC22A31 SLC22A4 SLC22A5 SLC22A7 SLC22A8 SLC24A1 SLC25A10 SLC25A11 SLC25A12 SLC25A13 SLC25A14 SLC25A15 SLC25A16 SLC25A17 SLC25A19 SLC25A20 SLC25A21 SLC25A22 SLC25A23 SLC25A24 SLC25A25 SLC25A26 SLC25A27 SLC25A28 SLC25A29
SLC25A30 SLC25A32 SLC25A33 SLC25A35 SLC25A36 SLC25A37 SLC25A39 SLC25A4 SLC25A40 SLC25A42 SLC25A44 SLC25A45 SLC25A46 SLC25A48 SLC25A5 SLC25A51 SLC25A53 SLC26A1 SLC26A10P SLC26A2 SLC26A6 SLC26A8 SLC27A1 SLC27A2 SLC27A3
SLC27A4 SLC27A5 SLC29A1 SLC29A2 SLC29A3 SLC2A10 SLC2A11 SLC2A13 SLC2A4 SLC2A4RG SLC2A8 SLC30A1 SLC30A10 SLC30A4 SLC30A5 SLC30A6 SLC30A7 SLC30A9 SLC31A1 SLC31A2 SLC33A1 SLC33A2 SLC34A2 SLC35A1 SLC35A2
SLC35A3 SLC35A5 SLC35B3 SLC35C1 SLC35D1 SLC35D2 SLC35E1 SLC35E2A SLC35E2B SLC35E3 SLC35E4 SLC35F2 SLC35F5 SLC35F6 SLC35G2 SLC35H1 SLC36A1 SLC36A4 SLC37A1 SLC37A3 SLC38A1 SLC38A10 SLC38A11 SLC38A12 SLC38A2
SLC38A4 SLC38A6 SLC38A9 SLC39A1 SLC39A10 SLC39A11 SLC39A13 SLC39A14 SLC39A3 SLC39A4 SLC39A6 SLC39A7 SLC39A8 SLC39A9 SLC3A2 SLC40A1 SLC41A3 SLC43A1 SLC43A2 SLC43A3 SLC44A1 SLC44A2 SLC44A3 SLC45A4 SLC46A1
SLC46A2 SLC46A3 SLC47A1 SLC48A1 SLC49A4 SLC4A11 SLC4A2 SLC4A3 SLC4A4 SLC4A7 SLC50A1 SLC52A2 SLC5A2 SLC5A3 SLC5A6 SLC5A9 SLC60A1 SLC60A2 SLC61A1 SLC66A1 SLC66A1LP SLC66A2 SLC66A3 SLC67A1-AS SLC67A2
SLC68A1 SLC6A19 SLC6A6 SLC6A9 SLC71A1 SLC71A2 SLC71A3P SLC75A1 SLC7A1 SLC7A2 SLC7A3 SLC7A5 SLC7A6 SLC7A6OS SLC7A7 SLC7A8 SLC8A2 SLC8B1 SLC9A1 SLC9A2 SLC9A5 SLC9A6 SLC9A7 SLC9A8 SLC9B1
SLC9B2 SLC9D1 SLCO1A2 SLCO3A1 SLCO4A1 SLCO5A1 SLF1 SLFN11 SLFN12 SLIRP-OT1 SLIT1 SLK SLMAP SLTM SLU7 SLX4IP SLX9 SMAD1 SMAD2 SMAD3 SMAD4 SMAD5 SMAD6 SMAD7 SMAGP
SMAP1 SMAP2 SMARCA1 SMARCA2 SMARCA4 SMARCA5 SMARCAD1 SMARCAL1 SMARCB1 SMARCC1 SMARCC2 SMARCD1 SMARCD2 SMARCD3 SMARCE1 SMC1A SMC2 SMC3 SMC4 SMC5 SMC6 SMCHD1 SMCO4 SMDT1 SMG1
SMG5 SMG6 SMG7 SMG8 SMG9 SMIM10L1 SMIM10L2A SMIM10L2B SMIM12 SMIM13 SMIM14 SMIM15 SMIM19 SMIM20 SMIM26 SMIM29 SMIM7 SMIM8 SMNDC1 SMO SMOX SMPD1 SMPD2 SMPD3 SMPDL3B
SMTN SMU1 SMUG1 SMURF1 SMURF2 SMYD2 SMYD3 SMYD4 SMYD5 SNAI2 SNAP23 SNAP29 SNAP47 SNAP91 SNAPC1 SNAPC2 SNAPC3 SNAPC5 SNAPIN SNCA SNCAIP SND1 SNED1 SNF8 SNORC
SNPH SNRK SNRNP200 SNRNP25 SNRNP27 SNRNP35 SNRNP40 SNRNP70 SNRPA SNRPA1 SNRPB SNRPB2 SNRPC SNRPD1 SNRPD2 SNRPD3 SNRPE SNRPG SNRPN SNTB1 SNTB2 SNTG1 SNU13 SNUPN SNURF
SNW1 SNX1 SNX10 SNX11 SNX12 SNX13 SNX14 SNX15 SNX16 SNX17 SNX18 SNX2 SNX21 SNX22 SNX24 SNX25 SNX27 SNX29 SNX3 SNX30 SNX33 SNX4 SNX5 SNX7 SNX8
SNX9 SOAT1 SOAT2 SOBP SOCS2 SOCS3 SOCS4 SOCS5 SOCS6 SOCS7 SOD1 SOD2 SOD3 SOHLH2 SON SORBS1 SORBS3 SORCS1 SORCS2 SORD SORL1 SORT1 SOS1 SOS2 SOSTDC1
SOWAHA SOWAHC SOX12 SOX14 SOX6 SOX7 SOX9 SP1 SP100 SP140L SP2 SP3 SP4 SP5 SP8 SP9 SPAG1 SPAG17 SPAG4 SPAG5 SPAG7 SPAG8 SPAG9 SPART SPAST
SPATA1 SPATA13 SPATA17 SPATA20 SPATA2L SPATA33 SPATA4 SPATA6 SPATA6L SPATA7 SPATS2 SPATS2L SPC24 SPC25 SPCS1 SPCS2 SPCS3 SPDL1 SPECC1 SPEF2 SPEG SPEN SPESP1 SPG11 SPG21
SPG7 SPHK1 SPHK2 SPICE1 SPIN1 SPIN2B SPIN3 SPIN4 SPINDOC SPINK2 SPINT1 SPINT2 SPIRE1 SPIRE2 SPMAP2L SPMIP1 SPMIP4 SPMIP8 SPNS1 SPNS2 SPO11 SPOCD1 SPOCK1 SPOCK2 SPON2
SPOP SPOPL SPOUT1 SPPL2A SPPL2B SPPL3 SPR SPRED1 SPRED2 SPRING SPRTN SPRY1 SPRY2 SPRY4 SPRYD3 SPRYD4 SPRYD7 SPSB1 SPSB2 SPSB3 SPTAN1 SPTB SPTBN1 SPTBN4 SPTBN5
SPTLC1 SPTLC2 SPTSSA SPTSSB SPTY2D1 SPX SQLE SQOR SQSTM1 SRA1 SRARP SRBD1 SRC SRCAP SRCIN1 SRD5A1 SRD5A3 SREBF1 SREBF2 SREK1 SRFBP1 SRGAP1 SRGAP2 SRGAP2B SRGAP2C
SRGAP3 SRI SRM SRP14 SRP19 SRP54 SRP68 SRP9 SRPK1 SRPK2 SRPRA SRPRB SRR SRRD SRRM1 SRRM2 SRRM3 SRRT SRSF1 SRSF10 SRSF11 SRSF2 SRSF3 SRSF4 SRSF5
SRSF6 SRSF7 SRSF8 SRSF9 SRXN1 SS18 SS18L1 SS18L2 SSB SSBP1 SSBP2 SSBP4 SSC4D SSH2 SSH3 SSNA1 SSPN SSR1 SSR2 SSR3 SSR4 SSRP1 SSTR5 SSU72 SSX2IP
ST13 ST14 ST20 ST3GAL1 ST3GAL3 ST3GAL4 ST3GAL5 ST3GAL6 ST6GAL2 ST6GALNAC2 ST6GALNAC3 ST6GALNAC4 ST6GALNAC6 ST7 STAB1 STAG1 STAG2 STAG3 STAM STAM2 STAMBP STAMBPL1 STAP2 STARD10 STARD13
STARD3 STARD3NL STARD4 STARD5 STARD6 STARD7 STARD9 STAT1 STAT2 STAT3 STAU1 STAU2 STC2 STEAP1 STEAP1B STEAP2 STEAP3 STEEP1 STIL STIM1 STIM2 STIMATE STIMATE-MUSTN1 STIP1 STK10
STK11 STK11IP STK16 STK17A STK17B STK25 STK26 STK3 STK32C STK33 STK35 STK36 STK38 STK38L STK4 STKLD1 STMN1 STMN3 STMP1 STN1 STOML1 STOML2 STON2 STOX1 STOX2
STPG1 STPG4 STRA6 STRADA STRADB STRAP STRBP STRIP2 STRN STRN3 STT3A STT3B STUM STX10 STX11 STX12 STX16 STX17 STX18 STX1B STX3 STX4 STX7 STX8 STXBP1
STXBP2 STXBP3 STXBP4 STXBP5 STXBP5L STXBP6 STYX STYXL1 SUB1 SUCLG1 SUCLG2 SUCO SUDS3 SUFU SUGP1 SUGP2 SUGT1 SULF1 SULF2 SULT6B1 SUMF1 SUMF2 SUMO3 SUN1 SUN2
SUPT16H SUPT20H SUPT3H SUPT4H1 SUPT5H SUPT6H SUPV3L1 SURF1 SURF2 SURF4 SUSD1 SUSD3 SUSD4 SUSD6 SUV39H1 SUV39H2 SUZ12 SV2B SVBP SVIP SVOP SWI5 SWT1 SYAP1 SYBU
SYCE1L SYCE2 SYCE3 SYCN SYCP2 SYDE2 SYF2 SYMPK SYN1 SYN2 SYN3 SYNC SYNCRIP SYNE1 SYNE2 SYNGAP1 SYNGR2 SYNGR4 SYNJ1 SYNJ2 SYNM SYNPO2 SYNRG SYP SYPL1
SYPL2 SYS1 SYS1-DBNDD2 SYT10 SYT11 SYT15 SYT17 SYT7 SYT8 SYT9 SYTL1 SYTL2 SZRD1 SZT2 TAB1 TAB2 TAB3 TACC1 TACC2 TACC3 TACO1 TACR1 TACR2 TADA1 TADA2B
TADA3 TAF1 TAF10 TAF11 TAF12 TAF13 TAF15 TAF1A TAF1B TAF1C TAF1D TAF2 TAF3 TAF4 TAF5 TAF5L TAF6L TAF7 TAF8 TAF9 TAF9B TAFA2 TAFA4 TAFA5 TAGLN2
TAL1 TALDO1 TAMALIN TAMM41 TANC1 TANGO2 TANGO6 TANK TAOK1 TAOK2 TAOK3 TAP1 TAP2 TAPBPL TARBP1 TARDBP TARS1 TARS2 TARS3 TAS1R1 TAS2R14 TASOR TASOR2 TASP1 TATDN1
TATDN2 TATDN3 TAX1BP1 TBC1D1 TBC1D10B TBC1D13 TBC1D14 TBC1D15 TBC1D16 TBC1D17 TBC1D19 TBC1D20 TBC1D22A TBC1D22B TBC1D24 TBC1D25 TBC1D29P TBC1D2B TBC1D31 TBC1D32 TBC1D4 TBC1D5 TBC1D7 TBC1D8 TBC1D9B
TBCA TBCB TBCC TBCCD1 TBCD TBCE TBCEL TBCK TBKBP1 TBL1X TBL1XR1 TBL1Y TBL2 TBL3 TBP TBPL1 TBR1 TBX10 TBX18 TBX2 TBX21 TBX6 TBXA2R TBXAS1 TCAF1
TCAIM TCAP TCEA2 TCEAL1 TCEAL4 TCEANC TCEANC2 TCF12 TCF19 TCF24 TCF25 TCF3 TCF7L1 TCF7L2 TCFL5 TCHP TCIRG1 TCL1B TCOF1 TCP1 TCP11L1 TCTN1 TDG TDH TDP1
TDP2 TDRD15 TDRD3 TDRD7 TDRKH TDRP TEAD1 TEAD3 TEAD4 TEC TECPR1 TECPR2 TECR TEDC1 TEDC2 TEF TEFM TEKT1 TEKT3 TELO2 TENM3 TENT2 TENT4A TENT4B TENT5A
TENT5B TEP1 TEPSIN TERF1 TERF2 TERF2IP TES TESC TESMIN TET1 TET2 TET3 TEX10 TEX14 TEX2 TEX261 TEX264 TEX30 TEX38 TEX9 TF TFAM TFAP2A TFAP2C TFAP2E
TFB1M TFB2M TFCP2 TFDP1 TFDP2 TFE3 TFEB TFF3 TFIP11 TFR2 TFRC TGDS TGFA TGFB2 TGFB3 TGFBI TGFBR3 TGFBR3L TGFBRAP1 TGIF1 TGM2 TGOLN2 TGS1 TH THADA
THAP1 THAP11 THAP12 THAP4 THAP5 THAP6 THAP7 THAP9 THBS1 THBS3 THBS4 THEM4 THEM6 THOC1 THOC2 THOC3 THOC5 THOC6 THOC7 THOP1 THRAP3 THRB THSD4 THTPA THUMPD2
THUMPD3 THYN1 TIA1 TIAL1 TIAM2 TICAM1 TICAM2 TICRR TIFA TIGAR TIGD1 TIGD2 TIGD3 TIGD4 TIGD5 TIGD6 TIMELESS TIMM10B TIMM13 TIMM17B TIMM21 TIMM22 TIMM23 TIMM23B TIMM29
TIMM44 TIMM50 TIMM8A TIMM8B TIMM9 TIMP1 TIMP2 TINAGL1 TIPARP TIPIN TIPRL TIRAP TJAP1 TJP1 TJP2 TJP3 TK1 TK2 TKFC TKT TLCD3A TLCD3B TLCD4 TLCD4-RWDD3 TLE1
TLE3 TLE4 TLE6 TLK1 TLK2 TLL2 TLN1 TLN2 TLNRD1 TLR5 TLX2 TM2D1 TM2D2 TM2D3 TM6SF2 TM7SF2 TM7SF3 TM9SF1 TM9SF2 TMA16 TMA7 TMBIM4 TMBIM6 TMC4 TMC6
TMCC1 TMCC2 TMCC3 TMCO1 TMCO6 TMED10 TMED2 TMED3 TMED4 TMED5 TMED7 TMED8 TMED9 TMEM106A TMEM106B TMEM106C TMEM107 TMEM11 TMEM114 TMEM116 TMEM117 TMEM119 TMEM120A TMEM120B TMEM121
TMEM123 TMEM126A TMEM126B TMEM127 TMEM128 TMEM129 TMEM131 TMEM131L TMEM132A TMEM132B TMEM132C TMEM134 TMEM135 TMEM138 TMEM141 TMEM143 TMEM144 TMEM145 TMEM14A TMEM14B TMEM14C TMEM154 TMEM160 TMEM161A TMEM161B
TMEM163 TMEM164 TMEM165 TMEM167A TMEM167B TMEM168 TMEM169 TMEM17 TMEM170A TMEM170B TMEM171 TMEM175 TMEM177 TMEM178B TMEM179 TMEM179B TMEM18 TMEM181 TMEM182 TMEM183A TMEM184B TMEM184C TMEM185A TMEM185B TMEM186
TMEM191B TMEM191C TMEM198 TMEM200A TMEM200B TMEM200C TMEM201 TMEM203 TMEM205 TMEM209 TMEM214 TMEM216 TMEM217 TMEM218 TMEM219 TMEM220 TMEM221 TMEM222 TMEM223 TMEM229B TMEM230 TMEM231 TMEM232 TMEM234 TMEM237
TMEM242 TMEM243 TMEM245 TMEM248 TMEM25 TMEM250 TMEM253 TMEM254 TMEM255A TMEM255B TMEM256 TMEM256-PLSCR3 TMEM258 TMEM259 TMEM26 TMEM260 TMEM263 TMEM266 TMEM267 TMEM268 TMEM272 TMEM275 TMEM33 TMEM35B TMEM39A
TMEM41B TMEM42 TMEM43 TMEM44 TMEM45A TMEM45B TMEM50A TMEM50B TMEM51 TMEM52 TMEM53 TMEM59 TMEM59L TMEM60 TMEM62 TMEM63A TMEM63B TMEM63C TMEM64 TMEM65 TMEM67 TMEM68 TMEM69 TMEM70 TMEM72
TMEM74 TMEM74B TMEM79 TMEM82 TMEM86A TMEM87A TMEM87B TMEM9 TMEM91 TMEM92 TMEM95 TMEM97 TMEM98 TMEM9B TMOD1 TMPO TMPPE TMPRSS11F TMSB4X TMT1B TMTC1 TMTC2 TMTC3 TMTC4 TMUB1
TMUB2 TMX1 TMX2 TMX3 TMX4 TNFAIP1 TNFAIP2 TNFAIP3 TNFAIP8 TNFRSF10A TNFRSF10B TNFRSF11B TNFRSF12A TNFRSF14 TNFRSF19 TNFRSF21 TNFSF10 TNFSF12 TNFSF13B TNFSF14 TNFSF9 TNIK TNIP1 TNIP2 TNK1
TNK2 TNNC2 TNNI3K TNPO1 TNPO2 TNPO3 TNRC18 TNRC6A TNRC6B TNS1 TNS3 TOB1 TOE1 TOGARAM1 TOLLIP TOM1 TOM1L1 TOM1L2 TOMM20 TOMM20L TOMM22 TOMM34 TOMM6 TOMM7 TONSL
TOP1 TOP1MT TOP2A TOP2B TOP3A TOP3B TOPBP1 TOPORS TOR1A TOR1AIP1 TOR1AIP2 TOR1B TOR2A TOX TOX4 TP53 TP53BP1 TP53BP2 TP53I11 TP53I13 TP53I3 TP53INP2 TP53RK TP53TG5 TP73
TPBG TPCN1 TPCN2 TPD52 TPD52L1 TPD52L2 TPGS1 TPH2 TPI1 TPK1 TPM1 TPM2 TPM3 TPM4 TPMT TPO TPP2 TPPP TPPP3 TPRA1 TPRG1 TPRG1L TPRN TPST1 TPST2
TPT1 TRA2A TRA2B TRABD2B TRADD TRAF2 TRAF3 TRAF6 TRAF7 TRAIP TRAK2 TRAM1 TRAM1L1 TRAM2 TRAP1 TRAPPC1 TRAPPC11 TRAPPC12 TRAPPC13 TRAPPC14 TRAPPC2 TRAPPC2B TRAPPC2L TRAPPC4 TRAPPC5
TRAPPC6A TRAPPC6B TRAPPC8 TRAPPC9 TRAV8-4 TRDMT1 TRERF1 TREX1 TRIAP1 TRIB1 TRIB2 TRIB3 TRIM11 TRIM13 TRIM14 TRIM15 TRIM17 TRIM2 TRIM23 TRIM24 TRIM25 TRIM26 TRIM27 TRIM28 TRIM3
TRIM32 TRIM33 TRIM36 TRIM37 TRIM39 TRIM4 TRIM41 TRIM44 TRIM47 TRIM52 TRIM59 TRIM6 TRIM6-TRIM34 TRIM60 TRIM65 TRIM67 TRIM68 TRIM69 TRIM71 TRIM8 TRIM9 TRIO TRIOBP TRIP10 TRIP11
TRIP12 TRIP13 TRIP4 TRIQK TRIR TRIT1 TRMO TRMT1 TRMT10A TRMT10B TRMT10C TRMT11 TRMT112 TRMT13 TRMT1L TRMT2A TRMT5 TRMT6 TRMT61B TRMT9B TRMU TRNAU1AP TRNP1 TRNT1 TRPA1
TRPC1 TRPC4 TRPM3 TRPM4 TRPM6 TRPT1 TRPV3 TRPV4 TRUB2 TSACC TSC1 TSC2 TSC22D1 TSC22D2 TSC22D3 TSEN15 TSEN2 TSEN34 TSEN54 TSFM TSG101 TSGA10 TSHR TSHZ1 TSKU
TSLIG1 TSLIG2 TSLIG3A TSLIG3B TSLIG3C TSLP TSN TSNARE1 TSNAX TSNAX-DISC1 TSPAN10 TSPAN11 TSPAN12 TSPAN14 TSPAN18 TSPAN3 TSPAN31 TSPAN4 TSPAN5 TSPAN7 TSPAN9 TSPO TSPOAP1 TSPYL1 TSPYL2
TSPYL4 TSR1 TSR2 TSSC4 TSSK3 TST TSTD2 TSTD3P TTBK1 TTBK2 TTC12 TTC13 TTC14 TTC17 TTC19 TTC21A TTC21B TTC23 TTC23L TTC3 TTC31 TTC32 TTC33 TTC34 TTC38
TTC39A TTC39B TTC4 TTC6 TTC7A TTC8 TTC9 TTC9B TTC9C TTF2 TTI1 TTI2 TTK TTL TTLL1 TTLL10 TTLL11 TTLL12 TTLL13 TTLL4 TTLL5 TTLL6 TTLL9 TTPA TTPAL
TTYH1 TTYH2 TTYH3 TUB TUBA1A TUBA1B TUBA1C TUBA4A TUBA8 TUBB TUBB2A TUBB3 TUBB4B TUBB6 TUBD1 TUBE1 TUBG1 TUBGCP3 TUBGCP4 TUBGCP5 TUBGCP6 TUFM TUFT1 TULP3 TULP4
TUSC2 TUT1 TUT4 TUT7 TVP23B TVP23C TWF1 TWF2 TWIST1 TWNK TWSG1 TXLNA TXLNG TXN2 TXNDC11 TXNDC12 TXNDC15 TXNDC16 TXNDC17 TXNDC5 TXNDC9 TXNIP TXNL1 TXNL4A TXNL4B
TXNRD1 TXNRD2 TYK2 TYMP TYMS TYRO3 TYSND1 TYW1 TYW1B TYW3 TYW5 TZMP1 U2AF1L4 U2AF2 U2SURP UAP1 UAP1L1 UBA1 UBA2 UBA3 UBA5 UBA52 UBA6 UBAC1 UBAC2
UBALD1 UBALD2 UBAP1 UBAP2 UBAP2L UBASH3B UBB UBC UBE2A UBE2C UBE2D1 UBE2D2 UBE2D3 UBE2D4 UBE2E1 UBE2E3 UBE2F UBE2F-SCLY UBE2G1 UBE2G2 UBE2H UBE2I UBE2J1 UBE2K UBE2L3
UBE2L5 UBE2L6 UBE2M UBE2O UBE2Q1 UBE2Q2 UBE2R2 UBE2S UBE2T UBE2V1 UBE2V2 UBE2Z UBE3A UBE3B UBE3C UBE3D UBE4A UBE4B UBFD1 UBIAD1 UBL3 UBL4A UBL7 UBN1 UBN2
UBOX5 UBP1 UBQLN4 UBR1 UBR2 UBR3 UBR4 UBR5 UBR7 UBTD1 UBTF UBXN1 UBXN10 UBXN11 UBXN2A UBXN2B UBXN4 UBXN6 UBXN7 UBXN8 UCHL3 UCP2 UEVLD UFD1 UFL1
UFSP1 UFSP2 UGCG UGDH UGGT1 UGGT2 UGP2 UHMK1 UHRF2 UIMC1 ULK1 ULK3 ULK4 UMPS UNC119 UNC13B UNC45A UNC50 UNC5A UNC5B UNC80 UNC93B1 UNK UNKL UPB1
UPF1 UPF2 UPF3A UPF3B UPK1B UPK3A UPK3BL1 UPP1 UPP2 UQCC1 UQCC2 UQCC5 UQCC6 UQCR10 UQCRB UQCRC1 UQCRH URB1 URB2 URGCP URGCP-MRPS24 URI1 URM1 UROD UROS
USB1 USE1 USF1 USF2 USF3 USH1G USHBP1 USO1 USP1 USP11 USP12 USP13 USP14 USP15 USP19 USP2 USP21 USP22 USP24 USP25 USP27X USP28 USP3 USP30 USP31
USP32 USP33 USP34 USP35 USP36 USP37 USP38 USP39 USP4 USP40 USP42 USP43 USP45 USP46 USP47 USP48 USP49 USP5 USP51 USP53 USP54 USP6NL USP7 USP8 USP9X
USPL1 UTP11 UTP14A UTP15 UTP18 UTP23 UTP25 UTP3 UTP4 UTP6 UTRN UTS2B UVRAG UXS1 UXT VAC14 VAMP1 VAMP3 VAMP4 VAMP7 VAMP8 VANGL1 VANGL2 VAPA VAPB
VARS1 VARS2 VASH1 VASP VAT1 VAV2 VAV3 VAX2 VBP1 VCF1 VCF2 VCL VCP VCPIP1 VCPKMT VDAC1 VDAC2 VDAC3 VDR VEGFA VEGFB VEGFC VEPH1 VEZF1 VEZT
VGF VGLL2 VGLL3 VGLL4 VHL VIM VIPAS39 VIPR1 VIRMA VKORC1 VKORC1L1 VLDLR VMA12 VMA21 VMA22 VMP1 VOPP1 VPS11 VPS13A VPS13B VPS13C VPS13D VPS16 VPS25 VPS26A
VPS26B VPS26C VPS28 VPS29 VPS33A VPS33B VPS35 VPS35L VPS36 VPS37A VPS37B VPS37C VPS37D VPS4A VPS4B VPS51 VPS52 VPS53 VPS54 VPS72 VPS8 VPS9D1 VRK1 VRK2 VRK3
VRTN VSIG10 VSIG10L VSIG8 VSIR VSNL1 VSTM2A VTA1 VTI1A VTN VWA3B VWA7 VWA8 VWDE WAC WAPL WARS1 WARS2 WAS WASF2 WASF3 WASHC2A WASHC2C WASHC3 WASHC5
WASL WBP1 WBP1L WBP2 WBP4 WDCP WDFY1 WDFY2 WDFY3 WDHD1 WDPCP WDR11 WDR12 WDR19 WDR20 WDR24 WDR25 WDR26 WDR27 WDR3 WDR31 WDR33 WDR35 WDR36 WDR37
WDR38 WDR4 WDR41 WDR43 WDR44 WDR45 WDR45B WDR47 WDR48 WDR5 WDR53 WDR54 WDR55 WDR59 WDR5B WDR7 WDR70 WDR73 WDR74 WDR75 WDR76 WDR77 WDR81 WDR82 WDR83
WDR83OS WDR87 WDR89 WDR90 WDR91 WDSUB1 WDTC1 WEE1 WFDC3 WFIKKN1 WFS1 WHAMM WHR1 WHRN WIPF2 WIPF3 WIPI1 WIPI2 WIZ WNK2 WNK3 WNT10A WNT10B WNT2B WNT5B
WNT7A WNT9A WNT9B WRAP53 WRAP73 WRNIP1 WSB1 WSB2 WSCD1 WSCD2 WT1 WTAP WWC1 WWC2 WWC3 WWOX WWP1 WWP2 WWTR1 XAB2 XBP1 XIAP XKR9 XKRX XPA
XPC XPNPEP3 XPO1 XPO4 XPO5 XPO6 XPO7 XPOT XPR1 XRCC1 XRCC2 XRCC4 XRCC5 XRCC6 XRN1 XRRA1 XTBD1 XXYLT1 XYLB YAE1 YAF2 YAP1 YARS1 YARS2 YBEY
YBX1 YBX2 YBX3 YDJC YEATS2 YEATS4 YES1 YIF1B YIPF1 YIPF2 YIPF3 YIPF5 YIPF6 YIPF7 YJU2 YJU2B YKT6 YLPM1 YME1L1 YOD1 YPEL2 YPEL3 YPEL5 YTHDC1 YTHDC2
YTHDF1 YTHDF2 YTHDF3 YWHAB YWHAE YWHAG YWHAH YWHAQ YWHAZ YY1 ZAR1L ZBBX ZBED1 ZBED11 ZBED4 ZBED5 ZBED6 ZBED8 ZBED8L ZBTB1 ZBTB10 ZBTB11 ZBTB12 ZBTB14 ZBTB17
ZBTB18 ZBTB2 ZBTB20 ZBTB22 ZBTB24 ZBTB25 ZBTB26 ZBTB33 ZBTB34 ZBTB35 ZBTB38 ZBTB4 ZBTB40 ZBTB41 ZBTB42 ZBTB43 ZBTB44 ZBTB45 ZBTB48 ZBTB49 ZBTB5 ZBTB7A ZBTB7B ZBTB8B ZC2HC1A
ZC2HC1C ZC3H10 ZC3H11A ZC3H12A ZC3H12C ZC3H12D ZC3H13 ZC3H14 ZC3H15 ZC3H18 ZC3H3 ZC3H4 ZC3H7A ZC3H7B ZC3HAV1 ZC3HAV1L ZC3HC1 ZCCHC10 ZCCHC12 ZCCHC17 ZCCHC18 ZCCHC2 ZCCHC24 ZCCHC4 ZCCHC7
ZCCHC8 ZCCHC9 ZCRB1 ZCWPW1 ZCWPW2 ZDBF2 ZDHHC1 ZDHHC11 ZDHHC12 ZDHHC14 ZDHHC17 ZDHHC2 ZDHHC21 ZDHHC22 ZDHHC23 ZDHHC24 ZDHHC4 ZDHHC5 ZDHHC6 ZDHHC7 ZEB1 ZEB2 ZER1 ZFAND1 ZFAND2A
ZFAND2B ZFAND3 ZFAND4 ZFAND5 ZFAND6 ZFAT ZFHX2 ZFHX4 ZFP1 ZFP14 ZFP2 ZFP30 ZFP36 ZFP36L1 ZFP37 ZFP62 ZFP64 ZFP69 ZFP69B ZFP91 ZFP91-CNTF ZFPL1 ZFPM1 ZFPM2 ZFTRAF1
ZFX ZFY ZFYVE1 ZFYVE16 ZFYVE19 ZFYVE26 ZFYVE27 ZFYVE28 ZFYVE9 ZGPAT ZHX1 ZHX1-C8orf76 ZHX3 ZIC1 ZIC2 ZIC4 ZIK1 ZIM2 ZKSCAN1 ZKSCAN2 ZKSCAN5 ZKSCAN7 ZKSCAN8 ZMAT1 ZMAT2
ZMAT3 ZMAT5 ZMIZ1 ZMIZ2 ZMPSTE24 ZMYM2 ZMYM3 ZMYM5 ZMYM6 ZMYND10 ZMYND11 ZMYND12 ZMYND15 ZMYND19 ZMYND8 ZNF10 ZNF106 ZNF112 ZNF114 ZNF12 ZNF121 ZNF133 ZNF136 ZNF14 ZNF140
ZNF142 ZNF143 ZNF146 ZNF148 ZNF16 ZNF160 ZNF165 ZNF169 ZNF174 ZNF175 ZNF177 ZNF18 ZNF180 ZNF181 ZNF184 ZNF185 ZNF189 ZNF19 ZNF195 ZNF197 ZNF200 ZNF202 ZNF205 ZNF207 ZNF211
ZNF212 ZNF213 ZNF214 ZNF217 ZNF219 ZNF221 ZNF222 ZNF224 ZNF225 ZNF227 ZNF23 ZNF230 ZNF232 ZNF233 ZNF234 ZNF235 ZNF236 ZNF24 ZNF248 ZNF25 ZNF250 ZNF251 ZNF256 ZNF26 ZNF260
ZNF263 ZNF264 ZNF266 ZNF268 ZNF274 ZNF276 ZNF277 ZNF28 ZNF280A ZNF280D ZNF284 ZNF285 ZNF286A ZNF286B ZNF292 ZNF296 ZNF30 ZNF300 ZNF304 ZNF317 ZNF318 ZNF319 ZNF32 ZNF320 ZNF322
ZNF324B ZNF326 ZNF329 ZNF333 ZNF335 ZNF33A ZNF33B ZNF341 ZNF343 ZNF345 ZNF346 ZNF347 ZNF350 ZNF354A ZNF354B ZNF358 ZNF362 ZNF367 ZNF382 ZNF383 ZNF384 ZNF385A ZNF391 ZNF394 ZNF395
ZNF396 ZNF397 ZNF398 ZNF407 ZNF408 ZNF41 ZNF410 ZNF414 ZNF416 ZNF418 ZNF419 ZNF420 ZNF425 ZNF426 ZNF428 ZNF429 ZNF43 ZNF432 ZNF433 ZNF436 ZNF438 ZNF44 ZNF440 ZNF441 ZNF443
ZNF444 ZNF445 ZNF446 ZNF449 ZNF45 ZNF451 ZNF460 ZNF461 ZNF468 ZNF473 ZNF48 ZNF480 ZNF483 ZNF487 ZNF488 ZNF490 ZNF496 ZNF497 ZNF500 ZNF501 ZNF503 ZNF510 ZNF512 ZNF512B ZNF513
ZNF514 ZNF516 ZNF518A ZNF521 ZNF524 ZNF526 ZNF527 ZNF528 ZNF529 ZNF536 ZNF540 ZNF543 ZNF544 ZNF546 ZNF547 ZNF548 ZNF549 ZNF552 ZNF554 ZNF555 ZNF556 ZNF557 ZNF558 ZNF559 ZNF563
ZNF564 ZNF565 ZNF566 ZNF568 ZNF569 ZNF57 ZNF570 ZNF571 ZNF572 ZNF573 ZNF574 ZNF575 ZNF578 ZNF580 ZNF581 ZNF582 ZNF583 ZNF584 ZNF585A ZNF585B ZNF587B ZNF589 ZNF592 ZNF593 ZNF594
ZNF595 ZNF596 ZNF597 ZNF598 ZNF599 ZNF600 ZNF605 ZNF607 ZNF608 ZNF609 ZNF611 ZNF614 ZNF615 ZNF616 ZNF619 ZNF620 ZNF621 ZNF622 ZNF623 ZNF627 ZNF628 ZNF638 ZNF641 ZNF644 ZNF646
ZNF652 ZNF653 ZNF654 ZNF655 ZNF658 ZNF662 ZNF664 ZNF668 ZNF670 ZNF670-ZNF695 ZNF672 ZNF675 ZNF680 ZNF682 ZNF684 ZNF687 ZNF688 ZNF689 ZNF69 ZNF692 ZNF696 ZNF697 ZNF699 ZNF7 ZNF70
ZNF700 ZNF703 ZNF704 ZNF706 ZNF707 ZNF709 ZNF711 ZNF713 ZNF718 ZNF721 ZNF724 ZNF736 ZNF737 ZNF74 ZNF740 ZNF746 ZNF747 ZNF749 ZNF75D ZNF76 ZNF761 ZNF764 ZNF765 ZNF766 ZNF768
ZNF77 ZNF770 ZNF771 ZNF773 ZNF774 ZNF775 ZNF780A ZNF780B ZNF781 ZNF782 ZNF783 ZNF784 ZNF785 ZNF786 ZNF787 ZNF789 ZNF79 ZNF790 ZNF791 ZNF792 ZNF799 ZNF8 ZNF805 ZNF813 ZNF821
ZNF827 ZNF829 ZNF83 ZNF830 ZNF836 ZNF837 ZNF839 ZNF84 ZNF841 ZNF843 ZNF844 ZNF845 ZNF846 ZNF852 ZNF853 ZNF862 ZNF865 ZNF875 ZNF879 ZNF880 ZNF888 ZNF891 ZNFX1 ZNG1B ZNG1C
ZNG1E ZNHIT1 ZNHIT2 ZNHIT3 ZNHIT6 ZNRF1 ZNRF2 ZNRF3 ZP3 ZPR1 ZRANB3 ZRSR2 ZSCAN12 ZSCAN16 ZSCAN18 ZSCAN2 ZSCAN20 ZSCAN21 ZSCAN22 ZSCAN25 ZSCAN26 ZSCAN29 ZSCAN30 ZSCAN31 ZSCAN32
ZSCAN5A ZSCAN9 ZSWIM5 ZSWIM7 ZSWIM8 ZSWIM9 ZUP1 ZW10 ZWILCH ZWINT ZXDC ZYG11B ZYX ZZEF1 ZZZ3
